Organism: Homo sapiens
Source: Enrichr library ARCHS4 TFs Coexp
Set type: genes whose expression correlates most with the named gene across public RNA-seq samples
Resource: http://amp.pharm.mssm.edu/archs4

Genes (299):
ENTHD1, RP11-260N14.1, RP11-467L13.4, AC008522.1, NMRAL1, ST13P5, AC009963.3, RP11-318A15.7, RP5-1189B24.1, RSL24D1P8, CDH23, GPR26, RP11-1223D19.1, RP4-682C21.2, BTN2A2, SERPINA9, AC026954.6, RPSAP1, C19orf53, CATSPERZ, EGFLAM, UNC119, ZNF622, PLA2G6, RP11-290L1.4,
IDNK, KIAA0408, DNM1P51, KLRC4, GSTA7P, KRABD4, AC016629.7, ADAM20P1, BUB1B, KRT26, COBL, RP11-382A20.3, RP11-630I5.1, ZDHHC22, PTMAP8, SKIC8, LRRC53, COQ8B, CD300A, FLACC1, RPL31P28, INPP5B, CLLU1-AS1, RPL23AP78, SNRPCP10,
ZNF7, RPSAP4, CAP1P2, PPP4R4, BTF3P9, IGHVII-23-1, TULP1, NUPR2, RPS15AP16, RBBP8, RP11-114H24.4, C18ORF21, SMC6, SPICE1, GZMOP, AIPL1, SPTBN5, SPAM1, CRADD, CBX3P1, LL22NC03-80A10.6, COMMD4, TRBV7-6, CSNK1G2P1, SERTAD4BP,
RPS15AP24, MYCN, HIF3A, KRT8P13, PSMA8, KCNV2, RP11-557J10.3, PLAAT4, PLA2G5, TBCAP3, ANOS2P, TCEA1, RP11-680H20.1, EXD3, RP11-553E24.1, WFIKKN1, MPRIPP1, GALNTL5, TRBC2, FTH1P21, SKA1, RPL3P12, GIMAP4, TRBJ1-5, SCN10A,
CSPP1, RP11-261B23.2, IMPG2, DUX4L28, GLRXP3, GPR18, RP11-297L17.6, RPS18P6, COG7, FASLG, E2F8, DDX10P1, POM121L1P, TMEM11, PCDHGA3, HNRNPA1P39, ST13P19, RPL23AP16, RP11-152F13.13, RP11-62H7.2, IL22RA2, ERC2, CSPG4P10, WDR75, PDCD4,
TRBV7-8, RP11-972K6.1, PDCL3P5, TBK1, RP3-467N11.2, DDX1, TAS2R18P, PDC, TBC1D10A, GXYLT1P4, RP11-291L22.9, C1D, PXK, TBC1D29P, RP11-386M24.4, FBXO47, CTD-2158P22.1, RASSF6, TRAC, RP11-114H23.3, MORF4L1P1, NTHL1, EIF4BP8, RP11-720N19.1, FLYWCH2,
TRAJ27, RP11-145E5.5, CD46P1, MGAT4EP, RP11-415K20.1, GDPD4, HMGB3P6, RCVRN, SLC25A5P2, CTC-273B12.7, C1orf21, NBAS, SORCS3, YBEY, FARS2, C15orf61, RP11-440E5.1, RAC1P4, CH507-9B2.3, PGAP2, AQP12B, RPL32P3, RP11-788M5.3, EIF1P4, FCRL6,
RP11-462H3.2, CD27, GIT2, FAAHP1, RBP3, RP11-307O1.1, KIAA0040, RP11-693N9.2, ISCA2P1, SLC25A5P3, CPA5, RP11-345J13.1, CACNA1F, MAT2B, RP11-192M23.1, DHRS1, SMCO2, UPF3AP2, ADRB2, WDR37, RPL7L1P10, ABCC13, FAM47C, PATE4, MRPS18AP1,
PEX39, FTLP5, SLC1A7, SNX20, RP11-415I12.1, ZNF285BP, DDX18P1, NPM1P41, TRBJ2-7, YWHAZP6, GRAMD4P3, RPL12P35, APBA3, CSN3, SLC43A1, RPSAP39, TNFAIP8, MTG2, NT5DC1, AC125232.1, RP11-404P21.9, TC2N, RP11-254A17.1, OVCA2, S1PR2,
KLRK1, AC093616.4, PYROXD2, CH17-60O17.11, RP11-548K12.1, SPRY3, TRGJ1, IGHVII-44-2D, AC016577.1, CLYBL, CCT5P1, PCDH8, TRAJ31, TFDP3, GNB3, MSNP1, ABHD3, APOOL, AC092651.1, PSMA6P1, THEM5, TBPL1, BABAM1, REXO1L12P, RP11-46A10.6,
RP11-555K12.1, RSL24D1P9, UBE2L2, EPS15P1, CACNA2D4, GPR52, TRBV4-2, GZMK, CD3E, DCST1, KNL1, QNG1, MAP3K15, ST13P11, RELL2, TRGJ2, ST13P13, TEX38, RPL23AP3, TRBV10-3, FAM201B, MGAT5B, CCDC140, PRR5, YWHAZP3,
ANKRD61, EIF3KP3, NRL, ESPNP, GPR141, TRGV2, GAPDHP39, RP11-432M8.5, RP11-291L19.1, AP000662.9, SLC4A11, YWHAQP6, SSX7, CTB-78O21.1, RPL13AP23, RANP1, CTD-2179L22.1, FGFR1OP2, RRM2, SEPTIN7P9, C16orf86, GZMH, NPM1P30, COL20A1

Gene list: LHX3 human tf ARCHS4 coexpression
